Organism: Homo sapiens
Source: Human Protein Atlas

Genes (142):
TEX50, LRTM3, NUTM1, DMRTB1, TSPAN16, ANHX, C22orf42, H2AC1, SPATA32, CLPB, C16orf95, CCDC197, DUSP21, FAM170B, MARCHF11, RBMXL3, SPANXN4, GARIN4, TBX22, TSGA10IP, CCDC196, RHOXF2B, C16orf96, ETDB, ACRV1,
TBC1D21, SMCP, CXorf49B, H3-4, SPATA31A7, RAB11FIP5, SPATA31A1, ZNF280B, GOLGA6D, VCX, RIMBP3B, SPATA31D1, SMIM42, SMIM2, CXorf49C, LYZL2, FNDC8, IQCF2, TUBA3C, OXCT2, TULP2, ODF1, TRIML1, TSPY1, CIMIP4,
SCP2D1, FAM228A, TPPP2, PRR23B, PRKACG, DPEP3, ELOA2, TEX46, NKX2-4, CIMIP2A, IZUMO1, UBQLNL, CXorf65, PAGE3, LOC122394732, FATE1, SPATA19, CCER1, PRSS58, BPIFA3, SYNGR4, TSSK2, SPMIP11, PLCZ1, SUN5,
CATSPER1, FANCD2OS, SPANXN1, MAGEA2B, POTEB, C10orf62, SPATA31D3, SPATA31A3, ZCCHC13, TTLL8, MEIOSIN, DMRTC2, RBMY1J, SPATA31A6, C19orf84, CCDC116, SPATA12, SPMIP5, TEX19, GOLGA8J, HMGB4, CCDC183, CMTM1, ADAM32, CIMIP7,
GARIN5B, RNF113B, SPMIP9, IZUMO4, TEX51, CST8, GARIN6, C2orf78, ENSG00000239395, TSSK1B, TEKTL1, CETN1, RBMY1E, PFN4, SPACA1, C20orf173, GTSF1L, DDI1, TSPY8, SPANXN3, SMIM23, CTAG1A, GARIN3, LYZL1, CCDC27,
CMTM2, ETV2, FSCN3, ADAM18, RIMBP3C, IL13, ESX1, CCDC70, ZC3H11B, NANOS2, HSFX3, HSPB9, SEPTIN12, C16orf82, FAM236B, H2AP, TEX48

Gene class: Tissue expression cluster 23: Testis - Spermatogenesis
